# normal growth on paraquat

Organism: Schizosaccharomyces pombe
Source: PomBase single-locus phenotype annotations

A phenotype in which vegetative cell population growth is normal (i.e. indistinguishable from wild type) in a medium containing paraquat.

Genes whose perturbation gives this phenotype (13):
- ctt1 (catalase A): ctt1delta (deletion, cell growth assay) PMID:27005325
- egt1 (ergothioneine biosynthesis protein Egt1): egt1delta (deletion, cell growth assay) PMID:27005325
- gcs1 (glutamate-cysteine ligase Gcs1): gcs1delta (deletion, cell growth assay) PMID:27005325
- grx3 (CIA machinery monothiol glutaredoxin Grx3): grx3delta (deletion, cell growth assay) PMID:15796926
- gsa1 (glutathione synthetase large and small subunit Gsa1): gsa1delta (deletion, cell growth assay) PMID:27005325
- hmt2 (sulfide-quinone oxidoreductase): hmt2delta (deletion, cell growth assay) PMID:27005325
- pcs2 (phytochelatin synthetase): pcs2delta (deletion, cell growth assay) PMID:27005325
- sib1 (ferrichrome synthetase Sib1): sib1delta (deletion, cell growth assay) PMID:16502473
- sod1 (superoxide dismutase Sod1): sod1delta (deletion, cell growth assay) PMID:27005325
- sod2 (manganese superoxide dismutase): sod2delta (deletion, cell growth assay) PMID:27005325
- srx1 (sulfiredoxin): srx1delta (deletion, cell growth assay) PMID:27005325
- sty1 (mitogen-activated protein kinase Sty1): sty1delta (deletion, cell growth assay) PMID:27005325
- trx1 (thioredoxin Trx1): trx1delta (deletion, cell growth assay) PMID:27005325

Identifier: FYPO:0001691
Synonyms: normal cell population growth in presence of paraquat; normal cell population growth on paraquat; normal vegetative cell population growth on paraquat
Parent terms: is a normal vegetative cell population growth
